# Tooth abscess

Organism: Homo sapiens
Source: Human Phenotype Ontology gene annotations

A pocket of pus located within a region of a tooth.

Genes with this phenotype in their diseases (7):
- DMP1 (dentin matrix acidic phosphoprotein 1): Autosomal recessive hypophosphatemic rickets (ORPHA:289176, frequent)
- PHEX (phosphate regulating endopeptidase X-linked): X-linked hypophosphatemia (ORPHA:89936, frequent)
- ENPP1 (ectonucleotide pyrophosphatase/phosphodiesterase 1): Autosomal recessive hypophosphatemic rickets (ORPHA:289176, frequent)
- FGF23 (fibroblast growth factor 23): Autosomal dominant hypophosphatemic rickets (ORPHA:89937, frequent)
- CLCN7 (Cl-/H+ antiporter 7): Albers-Schönberg osteopetrosis (ORPHA:53, occasional)
- ELANE (elastase, neutrophil expressed): Cyclic neutropenia (ORPHA:2686, frequent)
- NTRK1 (neurotrophic receptor tyrosine kinase 1): Hereditary sensory and autonomic neuropathy type 4 (ORPHA:642, occasional)

Further genes annotated to more specific terms (1):
- DLX3 (distal-less homeobox 3)

Identifier: HP:0030757
Synonyms: Dental abscess; Dentoalveolar abscess
Parent terms: is a Abnormality of dental structure; is a Abscess
Child terms with annotated genes: Periapical tooth abscess (1)
